Organism: Candidozyma auris
Source: Gene Ontology annotations
Aspect: biological process
Evidence codes: IEA electronic annotation

Genes annotated directly (3):
- B9J08_000074: acts upstream of or within, IEA
- B9J08_001647: acts upstream of or within, IEA
- B9J08_002497: acts upstream of or within, IEA

GO term: mitotic G1 cell size control checkpoint signaling
A signal transduction process that contributes to a cell size control checkpoint during the G1/S transition of the cell cycle.
Identifier: GO:0031568
Synonyms: mitotic cell cycle G1/S transition size control checkpoint; mitotic G1 cell size control checkpoint
Parent terms: is a mitotic cell size control checkpoint signaling; is a negative regulation of G1/S transition of mitotic cell cycle
